# positive regulation of osteoclast differentiation

Organism: Homo sapiens
Source: Harmonizome dataset GO Biological Process Annotations 2025
Set type: biological process
Association: gene-biological process associations from curated gene annotations
Measurement: association by literature curation

Any process that activates or increases the frequency, rate or extent of osteoclast differentiation. (Gene Ontology, GO_0045672)

Genes (21):
- CCR1 (C-C motif chemokine receptor 1)
- CSF1 (colony stimulating factor 1)
- EEIG1 (estrogen-induced osteoclastogenesis regulator 1)
- IFNG (interferon gamma)
- IL12B (interleukin 12B)
- IL17F (interleukin 17F)
- IL23A (interleukin 23 subunit alpha)
- IL23R (interleukin 23 receptor)
- NEDD9 (neural precursor cell expressed, developmentally down-regulated 9)
- OCSTAMP (osteoclast stimulatory transmembrane protein)
- POU4F1 (POU class 4 homeobox 1)
- POU4F2 (POU class 4 homeobox 2)
- PPP3CA (protein phosphatase 3 catalytic subunit alpha)
- RPTOR (regulatory associated protein of MTOR complex 1)
- TM4SF19 (transmembrane 4 L six family member 19)
- TMEM64 (transmembrane protein 64)
- TNF (tumor necrosis factor)
- TNFRSF11A (TNF receptor superfamily member 11a)
- TNFSF11 (TNF superfamily member 11)
- TRAF6 (TNF receptor associated factor 6)
- TYROBP (transmembrane immune signaling adaptor TYROBP)

Link: http://amigo.geneontology.org/amigo/term/GO:0045672
